A2780
Homo sapiens, Enrichr library DepMap CRISPR GeneDependency CellLines 2023

Set type: genes whose CRISPR knockout reduces the fitness of a cancer cell line
Resource: https://depmap.org/

Genes (537):
DPH6, NCKAP1, ELMO2, ZNF91, NSMCE2, POT1, ZNHIT1, NDUFA8, NDUFB5, CAD, POLG2, HNRNPF, CHD1, DDX28, RPL23A, VPS16, TFB1M, CRYGD, FKBP1A, BRCA2, RNF168, NDUFB8, MRPS27, PTTG1, H2BC26,
DDX1, C17orf58, PDCD6, LCE2C, OLFML3, PSMF1, FBLIM1, SLC35B2, GTPBP8, ALDOC, CDIN1, ZWILCH, PPM1G, MRPL50, WDR36, NSUN4, XRCC2, MRPS31, PSD4, TMEM242, PTBP1, RTTN, GATC, DIDO1, DLST,
BRAT1, SDHA, NABP2, SYNCRIP, EIF5B, KRT33A, SLC25A5, TOR2A, SDHAF2, MRPL2, PRCC, MIB1, TYRO3, RPL13A, RPS10, PARS2, TBC1D10C, NDUFB1, RPL6, KNTC1, RPS2, NDUFA5, DHX30, COX5B, MIOS,
H2AC21, TEFM, LIG3, COXFA4, CHTF18, IMMT, SLX4, PDCD5, SUZ12, PCNP, NDUFS2, TOMM70, SLC35A2, COX11, RCC1L, CDCA3, MRPL23, EARS2, GGTLC1, MYBL2, TRUB2, ZBTB12, KRTAP19-3, RMI2, MRPL58,
AKR1B15, WARS2, CCDC137, BRAP, FAAP20, CHCHD3, HNRNPA1L2, PPARGC1B, PTDSS1, ATOX1, PPP1CC, HSP90AB1, RTN3, TPRKB, PDE12, APOC1, MIIP, ATMIN, MSL1, EHMT2, REV3L, DOCK6, VPS37C, SMARCA4, PSMG1,
ZC3H3, COX4I1, PNKP, SSBP1, METTL1, YJEFN3, ISCA1, DPY30, COX6B1, NMNAT1, HUS1, HK2, NACA2, LAMTOR4, DOLPP1, DRAP1, NFE2L3, C1QBP, TEDC1, SREK1, TSFM, LARS2, COA5, KIF18B, MCMBP,
OGFR, MRPS33, ATP5MG, CACNB3, C1D, RBSN, TSPYL5, RANBP1, RPL7L1, SMG1, PIK3CA, CEP85, SINHCAF, WDR89, LLPH, COX10, XRCC4, KATNB1, FIS1, NKAPD1, JMJD6, TAFAZZIN, KDSR, GLRX5, ADAT2,
LCN10, MRPL51, CNN2, EXTL3, HAPLN2, ENSA, CEP135, MRPL19, ATP1B3, MED7, COQ2, GTPBP10, SLC25A19, DDX31, TRIT1, OR4C46, SYT5, DNAJA1, MRPL14, ATP5ME, ACAD9, MRPL20, FOXRED1, PTP4A1, MRPL16,
TRMT61A, MAP1LC3B, FGFR1, NSMCE1, ERAL1, NDUFA2, USE1, MAN1A2, CCND2, TEN1, SFTA2, CEP55, NDUFV2, DROSHA, MRPS17, NFKBIE, MRPL28, BTAF1, WDR48, RNASEH2A, EP300, OR2M7, ARF1, KDM8, MRPS6,
CR1L, PDCL3, RPL36A, NDUFB6, TUBB4B, C18ORF21, MT1G, NME2, LCE1B, UQCC2, THRAP3, EEFSEC, NDUFAF7, HSD17B10, RPL21, MRPL12, EXOC4, PPM1D, LRRC37A2, KMT2D, FCGR1A, WDR73, GATB, NPM1, SUMO2,
SHOC2, USP18, HNRNPA2B1, H2AC7, CDC42SE1, TADA3, UBE2J2, INTS14, UMPS, TXNDC17, SLC25A51, CENPP, COA6, COG6, PTCD1, ZNF468, UQCRQ, ADAT3, CXXC1, NXT1, WDR70, BAP1, COA7, DCTN1, PUS1,
CNOT7, COA3, RPSA, ZNF593, CAMLG, PRSS50, TUBD1, XYLT2, ZKSCAN5, SLC25A26, GET1, METTL17, NSUN5, TNNT2, FASTKD5, UBE2S, COG4, RTN4IP1, RARS2, NDUFA9, DPH1, MRPL46, ABHD11, IMPDH2, MRPS18C,
RRN3, TWNK, PTK2, HEMK2, HSD17B12, PARL, TAGLN2, RNF40, AQP7, MPHOSPH8, STARD7, NOA1, WDR4, GCN1, FARS2, FERMT2, DARS2, MTO1, NDUFA6, MRPS15, DEFB108B, PRORP, ALG10B, H2AC8, LAGE3,
POGZ, DSCC1, POLR1G, TMEM41B, NPEPPS, DAXX, PIGH, MRPL54, DICER1, MTRF1L, CEND1, MRPS35, HSF1, PTAR1, BMF, UQCR10, NDUFS3, PXN, NARS2, MTFMT, LIG1, SPATA31A7, MANF, RAB7A, KPNA2,
CTRB2, SLX9, NDUFS7, UNC50, PARN, CIT, SSBP3, AHCYL1, SRD5A3, INTS4, TRMT10C, NDUFA1, SPAG5, MTERF4, HAX1, B3GAT3, INTS15, RANBP3, DNLZ, GPAT2, LENG8, RRAS2, POLR1D, COG7, VTI1B,
NIPBL, PEF1, MRPS25, KAT2A, UTP14A, NR2C2AP, OR10C1, TMEM165, STRIP1, TSLIG3B, ARID2, CARS2, SCNM1, TUFM, OR1E2, MRPL24, MRPL18, MTIF2, NDUFC1, FAAP24, CA5A, MARCHF5, MRPS26, FAAP100, MRPL11,
HSPA14, MRM3, POLG, DMAC2, LRRC37B, TUBE1, CHP1, POM121, ANKRD49, GET4, ORC3, RAD51B, AIMP2, TXNDC9, MXRA7, THAP5, DNAJC19, MTG1, AARS2, KGD4, ARMC6, MTERF3, HIGD2A, LDB1, RPL15,
CDC25A, MRE11, RPL35A, NDUFAF3, CWC25, HCCS, UQCC3, HCN2, ATP5PF, MDM4, PPA2, TDP2, QRSL1, TAF13, VEZT, ACSL3, EXT1, TNPO1, EEF1A1, HNRNPA1, OXSM, RTRAF, ALG8, MRPL47, GOLGA8M,
MRPL3, HARS2, RASA4, MRPS2, CHTF8, NUTM2A, PRUNE1, CYB5B, IFITM2, GADD45GIP1, MRPS28, FEM1A, NDUFAF5, UQCRB, TXNRD1, GLRX3, TMSB10, STEEP1, VPS29, IGLON5, NDUFB2, MTCH2, FRS2, FRG2C, MRPL15,
COX6C, PYM1, NDUFA10, MKRN1, GRSF1, ABHD17A, WRAP73, C9orf78, NDUFB4, DPH2, KRT8, ATXN10, MRPL52, GPI, LGALS9, MRPL9, BCS1L, GUCA2A, GOT2, GPR137, NDUFA13, GFM1, MRM2, NDUFB11, NDUFS1,
VPS45, SPICE1, CYC1, NUBPL, KRTAP10-9, MRPS18B, CEP131, COX15, KRTAP5-3, MGAT1, KRTCAP2, MDM2, LIAS, AIFM1, PYURF, CTC1, VPS52, SCG5, LCE1F, ZNF217, UQCC1, ATAD5, SNRPD3, CLDN6, NDUFAF6,
OST4, MEN1, NDUFV1, STN1, SLC25A38, SMARCD1, NCOA4, MRPS7, AURKAIP1, CTDNEP1, MICOS10, MRPL13
